Relations of Homo sapiens MAPK8IP2 in MSigDB transcription factor motif sets, through Pathway Commons

MAPK8IP2 has its expression controlled by MAZ.